Set: PMC6604319-13072 2019 278 MOESM3 ESM.xlsx-GSEA TET1-Unnamed 6 TET1
Species: Homo sapiens
Database: Enrichr library Rummagene transcription factors
Study: PMC6604319
Set type: gene sets mined from supplementary tables of open-access papers
Resource: https://rummagene.com/

Genes (61):
RPL38, RPS5, RPSA2, ABT1, NLE1, PWP2, NPM1, SAMD15, BOP1, ERAL1, WDR18, NSUN4, EIF6, RRS1, RPL23A, RPS27, RPS17, RPF2, RRP7BP, RPL5, RPL6, MPV17L2, RPL11, MTERF4, RPSA,
EIF2A, PPAN, MRPL20, TRAF7, DHX30, RPLP0P6, RPL3, RPS28, C1QBP, NIP7, SBDS, RPF1, RRP7A, RPS27L, RPLP0, MRPS11, BRIX1, NOP2, RSL24D1, DDX3X, RPS19, MDN1, DDX28, RPS15, MRPS7,
MRTO4, PPAN-P2RY11, RPL24, RPS14, EFL1, RPS10, NOP53, MTERF3, RPL12, FASTKD2, MRPL11
